negative regulation of defense response to bacterium (GO:1900425)
Drosophila melanogaster, FlyEnrichr library GO Biological Process GeneRIF Predicted zscore

Set type: genes predicted for the term from their co-expression with genes already linked to it

Genes (73):
- PGRP-LF (Peptidoglycan recognition protein LF)
- fz2 (frizzled 2)
- hry (hairy)
- Vps2 (Vacuolar protein sorting 2)
- esg (escargot)
- Ssk (Snakeskin)
- Sply (Sphingosine-1-phosphate lyase)
- Rac2 (Rac2)
- Myd88 (Myd88)
- pyd3 (pyd3)
- mth (methuselah)
- GEFmeso (Guanine nucleotide exchange factor in mesoderm)
- hh (hedgehog)
- Stat92E (Signal-transducer and activator of transcription protein at 92E)
- Lip4 (Lipase 4)
- Galphaf (G protein alpha subunit f)
- Ilp6 (Insulin-like peptide 6)
- scb (scab)
- AttA (Attacin-A)
- peb (pebbled)
- loj (logjam)
- Syx13 (Syntaxin 13)
- dally (division abnormally delayed)
- Lrt (Leucine-rich tendon-specific protein)
- cer (crammer)
- Dif (Dorsal-related immunity factor)
- Syb (Synaptobrevin)
- PGRP-LA (Peptidoglycan recognition protein LA)
- NLaz (Neural Lazarillo)
- Gli (Gliotactin)
- Indy (I'm not dead yet)
- stck (steamer duck)
- mew (multiple edematous wings)
- stac (staccato)
- CHMP2B (Charged multivesicular body protein 2b)
- Grip (Glutamate receptor interacting protein)
- Myo31DF (Myosin 31DF)
- Keap1 (Keap1)
- Trpml (Transient receptor potential cation channel, mucolipin)
- Mmp1 (Matrix metalloproteinase 1)
- shf (shifted)
- mirr (mirror)
- Lapsyn (Leucine-rich repeat activity-regulated protein at synapses)
- LamC (Lamin C)
- mthl10 (methuselah-like 10)
- rols (rolling pebbles)
- p38a (p38a MAP kinase)
- Cip4 (Cdc42-interacting protein 4)
- Gadd45 (Growth arrest and DNA damage-inducible 45)
- Itgbn (Integrin betanu subunit)
- cnc (cap-n-collar)
- Buffy (buffy)
- CrebA (Cyclic-AMP response element binding protein A)
- Zip89B (Zinc/iron regulated transporter-related protein 89B)
- cv-2 (crossveinless 2)
- puc (puckered)
- Spn42Da (Serpin 42Da)
- mys (myospheroid)
- pirk (poor Imd response upon knock-in)
- DptA (Diptericin A)
- wdp (windpipe)
- hid (head involution defective)
- Lfg (Lifeguard)
- IP3K2 (Inositol 1,4,5-triphosphate kinase 2)
- GATAe (GATAe)
- SelG (Selenoprotein G)
- Ets21C (Ets at 21C)
- dia (diaphanous)
- GlcT (Glucosylceramide synthase)
- PGRP-LB (Peptidoglycan recognition protein LB)
- Dredd (Death related ced-3/Nedd2-like caspase)
- GNBP3 (Gram-negative bacteria binding protein 3)
- Rel (Relish)
